# TG(14:0/20:4(5Z,8Z,11Z,14Z)/20:4(8Z,11Z,14Z,17Z))

Organism: Homo sapiens
Source: Harmonizome dataset HMDB Metabolites of Enzymes
Set type: metabolite
Association: protein-metabolite associations by manual literature curation
Measurement: association by literature curation

Genes (34):
- APOA1 (apolipoprotein A1)
- APOA4 (apolipoprotein A4)
- APOA5 (apolipoprotein A5)
- APOB (apolipoprotein B)
- APOC3 (apolipoprotein C3)
- APOE (apolipoprotein E)
- CD36 (CD36 molecule (CD36 blood group))
- CEL (carboxyl ester lipase)
- CES1 (carboxylesterase 1)
- CETP (cholesteryl ester transfer protein)
- CPT1A (carnitine palmitoyltransferase 1A)
- CPT1B (carnitine palmitoyltransferase 1B)
- CPT2 (carnitine palmitoyltransferase 2)
- DGAT1 (diacylglycerol O-acyltransferase 1)
- DGAT2 (diacylglycerol O-acyltransferase 2)
- LIPA (lipase A, lysosomal acid type)
- LIPC (lipase C, hepatic type)
- LIPE (lipase E, hormone sensitive type)
- LIPF (lipase F, gastric type)
- LIPG (lipase G, endothelial type)
- LPL (lipoprotein lipase)
- MGLL (monoglyceride lipase)
- MOGAT1 (monoacylglycerol O-acyltransferase 1)
- MOGAT2 (monoacylglycerol O-acyltransferase 2)
- MOGAT3 (monoacylglycerol O-acyltransferase 3)
- MTTP (microsomal triglyceride transfer protein)
- P4HB (prolyl 4-hydroxylase subunit beta)
- PLB1 (phospholipase B1)
- PNLIP (pancreatic lipase)
- PNLIPRP1 (pancreatic lipase related protein 1)
- PNLIPRP2 (pancreatic lipase related protein 2 (gene/pseudogene))
- PNPLA3 (patatin like domain 3, 1-acylglycerol-3-phosphate O-acyltransferase)
- PNPLA4 (patatin like domain 4, phospholipase and triacylglycerol lipase)
- SLC27A1 (solute carrier family 27 member 1)

Link: http://www.hmdb.ca/metabolites/HMDB42656
